negative regulation of myoblast fusion
Gallus gallus, Gene Ontology annotations

Any process that stops, prevents or reduces the frequency, rate or extent of myoblast fusion.

Identifier: GO:1901740
Synonyms: down regulation of myoblast fusion; down-regulation of myoblast fusion; downregulation of myoblast fusion
Parent terms: is a negative regulation of syncytium formation by plasma membrane fusion; is a regulation of myoblast fusion
Regulates: negatively regulates myoblast fusion
Aspect: biological process
Evidence codes: IEA electronic annotation; IMP mutant phenotype

Genes annotated directly (2):
- CFLAR (CASP8 and FADD like apoptosis regulator): involved in, IEA
- TMEM182 (transmembrane protein 182): involved in, IMP PMID:34427057
